Organism: Homo sapiens
Source: Enrichr library Virus-Host PPI P-HIPSTer 2020
Set type: human proteins that interact, or are predicted to interact, with a virus or viral protein
Resource: http://phipster.org/

Genes (66):
- TDRD9 (tudor domain containing 9)
- YWHAZ (tyrosine 3-monooxygenase/tryptophan 5-monooxygenase activation protein zeta)
- PTK2 (protein tyrosine kinase 2)
- TAP1 (transporter 1, ATP binding cassette subfamily B member)
- TK1 (thymidine kinase 1)
- ABCC1 (ATP binding cassette subfamily C member 1 (ABCC1 blood group))
- BRCA1 (BRCA1 DNA repair associated)
- GRB2 (growth factor receptor bound protein 2)
- YWHAE (tyrosine 3-monooxygenase/tryptophan 5-monooxygenase activation protein epsilon)
- ABCC5 (ATP binding cassette subfamily C member 5)
- PDCD4 (programmed cell death 4)
- ABCA5 (ATP binding cassette subfamily A member 5)
- YWHAB (tyrosine 3-monooxygenase/tryptophan 5-monooxygenase activation protein beta)
- YWHAQ (tyrosine 3-monooxygenase/tryptophan 5-monooxygenase activation protein theta)
- ELAVL1 (ELAV like RNA binding protein 1)
- PTK2B (protein tyrosine kinase 2 beta)
- DDX5 (DEAD-box helicase 5)
- CHD2 (chromodomain helicase DNA binding protein 2)
- VHL (von Hippel-Lindau tumor suppressor)
- NUP214 (nucleoporin 214)
- YWHAH (tyrosine 3-monooxygenase/tryptophan 5-monooxygenase activation protein eta)
- ABCC10 (ATP binding cassette subfamily C member 10)
- ABCC11 (ATP binding cassette subfamily C member 11)
- DHX40 (DEAH-box helicase 40)
- DDX6 (DEAD-box helicase 6)
- AK9 (adenylate kinase 9)
- ABCC9 (ATP binding cassette subfamily C member 9)
- ABCC2 (ATP binding cassette subfamily C member 2)
- EIF4A2 (eukaryotic translation initiation factor 4A2)
- ABCB4 (ATP binding cassette subfamily B member 4)
- ABCB1 (ATP binding cassette subfamily B member 1)
- ABCB6 (ATP binding cassette subfamily B member 6 (LAN blood group))
- DHX9 (DExH-box helicase 9)
- ABCB11 (ATP binding cassette subfamily B member 11)
- ESR1 (estrogen receptor 1)
- STAT1 (signal transducer and activator of transcription 1)
- DNAL4 (dynein axonemal light chain 4)
- CFTR (CF transmembrane conductance regulator)
- VCP (valosin containing protein)
- ABCF2 (ATP binding cassette subfamily F member 2)
- ABCG4 (ATP binding cassette subfamily G member 4)
- ATM (ATM serine/threonine kinase)
- EIF4G3 (eukaryotic translation initiation factor 4 gamma 3)
- ARRB2 (arrestin beta 2)
- DYNLL2 (dynein light chain LC8-type 2)
- TP53 (tumor protein p53)
- DDX1 (DEAD-box helicase 1)
- TAP2 (transporter 2, ATP binding cassette subfamily B member)
- YWHAG (tyrosine 3-monooxygenase/tryptophan 5-monooxygenase activation protein gamma)
- ABCD1 (ATP binding cassette subfamily D member 1)
- DYNLL1 (dynein light chain LC8-type 1)
- EIF4A3 (eukaryotic translation initiation factor 4A3)
- SMARCA5 (SNF2 related chromatin remodeling ATPase 5)
- ABCA10 (ATP binding cassette subfamily A member 10)
- EIF4A1 (eukaryotic translation initiation factor 4A1)
- ABCB7 (ATP binding cassette subfamily B member 7)
- SFN (stratifin)
- MAGOH (mago homolog, exon junction complex subunit)
- DDX41 (DEAD-box helicase 41)
- ITGA4 (integrin subunit alpha 4)
- SMARCAD1 (SNF2 related chromatin remodeling ATPase with DExD box 1)
- SRC (SRC proto-oncogene, non-receptor tyrosine kinase)
- STAT3 (signal transducer and activator of transcription 3)
- DDX3X (DEAD-box helicase 3 X-linked)
- EP300 (EP300 lysine acetyltransferase)
- ABCC12 (ATP binding cassette subfamily C member 12)

Gene list: Human herpesvirus 3 strain Dumas helicase
